GO term: preribosome, large subunit precursor
Species: Macaca mulatta
Database: Gene Ontology annotations
Description: A preribosomal complex consisting of 27SA, 27SB, and/or 7S pre-rRNA, 5S rRNA, ribosomal proteins including late-associating large subunit proteins, and associated proteins; a precursor of the eukaryotic cytoplasmic large ribosomal subunit.
Identifier: GO:0030687
Parent terms: is a preribosome
Child terms with annotated genes: Noc1p-Noc2p complex (2); Noc2p-Noc3p complex (1)
Aspect: cellular component
Evidence codes: IBA biological aspect of ancestor; IEA electronic annotation

Genes annotated directly (3):
- WDR12 (WD repeat domain 12): part of, IEA; IBA
- PES1 (pescadillo ribosomal biogenesis factor 1): part of, IEA
- BOP1 (BOP1 ribosomal biogenesis factor): part of, IEA; IBA

Genes annotated directly: part of, IBA (12):
- A0A5F8A835
- DDX54 (DEAD-box helicase 54)
- EBNA1BP2 (EBNA1 binding protein 2)
- FTSJ3 (FtsJ RNA 2'-O-methyltransferase 3)
- MAK16 (MAK16 homolog)
- MRTO4 (MRT4 homolog, ribosome maturation factor)
- NIP7 (nucleolar pre-rRNA processing protein NIP7)
- NSA2 (NSA2 ribosome biogenesis factor)
- PPAN (peter pan homolog)
- RRS1 (ribosome biogenesis regulator 1 homolog)
- WDR74 (WD repeat domain 74)
- ZNF622 (zinc finger protein 622)

Further genes annotated to more specific terms (2):
CASP8, NOC2L
